# Dmbx1

Organism: Mus musculus
Source: miEAA, miRTarBase mature

microRNAs (4):
- mmu-miR-1964-5p
- mmu-miR-3098-3p
- mmu-miR-683
- mmu-miR-741-3p
